# establishment of protein localization (GO:0045184)

Organism: Rattus norvegicus
Source: miEAA, GO Annotations indirect mature

microRNAs (2):
rno-miR-145-5p rno-miR-181a-5p
